# Charcot-Marie-Tooth disease dominant intermediate E

Organism: Mus musculus
Source: Alliance of Genome Resources disease annotations
Evidence codes: IEA electronic annotation

A Charcot-Marie-Tooth disease intermediate type that has material basis in heterozygous mutation in the INF2 gene on chromosome 14q32.

Associated genes (2):
- Inf2 (inverted formin, FH2 and WH2 domain containing): implicated via orthology, IEA based on INF2 (Hsa), form3 (Dme)
- Fhdc1 (FH2 domain containing 1): implicated via orthology, IEA based on form3 (Dme)

Identifier: DOID:0110205
Synonyms: autosomal dominant intermediate Charcot-Marie-Tooth disease type E; Charcot-Marie-Tooth disease-nephropathy syndrome; CHARCOT-MARIE-TOOTH NEUROPATHY WITH FOCAL SEGMENTAL GLOMERULONEPHRITIS; CMTDIE
Parent terms: is a Charcot-Marie-Tooth disease intermediate type; is a autosomal dominant disease
